# Childhood nephrotic syndrome

Organism: Homo sapiens
Source: DisGeNET, all sources
Class: Disease or Syndrome

Score below 0.1, mostly text-mined (23):
- ABCB1 (ATP binding cassette subfamily B member 1)
- APOE (apolipoprotein E)
- IL13 (interleukin 13)
- MIF (macrophage migration inhibitory factor)
- TBC1D9 (TBC1 domain family member 9)
- CD9 (CD9 molecule)
- CD14 (CD14 molecule)
- NR3C1 (nuclear receptor subfamily 3 group C member 1)
- HDAC2 (histone deacetylase 2)
- HLA-G (major histocompatibility complex, class I, G)
- HP (haptoglobin)
- IGHE (immunoglobulin heavy constant epsilon)
- IL1RN (interleukin 1 receptor antagonist)
- IL4 (interleukin 4)
- IL12B (interleukin 12B)
- MDM4 (MDM4 regulator of p53)
- ABCC1 (ATP binding cassette subfamily C member 1 (ABCC1 blood group))
- MSH3 (mutS homolog 3)
- POMC (proopiomelanocortin)
- TGFB1 (transforming growth factor beta 1)
- TNF (tumor necrosis factor)
- MIR19B1 (microRNA 19b-1)
- MIR30A (microRNA 30a)

UMLS: C3874381
